Gene list: PMC3702285-cddis2013211x6.pdf-4-ZNF563 ZNF563
Species: Homo sapiens
Database: Enrichr library Rummagene transcription factors
Study: PMC3702285
Set type: gene sets mined from supplementary tables of open-access papers
Resource: https://rummagene.com/

Genes (39):
SUSD5 ENAH ODR4 GSTM1 ENPP4 H1-2 YPEL5 GSTM5 HSD17B12 LYRM7 DDHD2 RABGAP1L MSANTD4 TMEM123 ATRX TUBB2A IGFBP7 PBLD JUP PGM2L1 PITPNC1 RAB18 SSB PGM5 FER
MAN2A1 EPAS1 H2AC4 CFAP206 GNPDA2 GSTM3 GNAQ COBLL1 LBH SATB1 AGMAT H2AC8 GALNT5 FHOD3
